Organism: Homo sapiens
Source: miEAA, NPInter precursor

microRNAs (2):
hsa-mir-30c-1, hsa-mir-320a

microRNA set: NONHSAG029354
